Organism: Mus musculus
Source: CellMarker 2.0
Tissue: Embryo
Condition: normal

Marker genes (5):
- Cd40lg (CD40 ligand): review (PMID 31980032)
- Foxp3 (forkhead box P3): experiment (PMID 34561439)
- Il7r (interleukin 7 receptor): review (PMID 31980032)
- Mki67 (antigen identified by monoclonal antibody Ki 67): review (PMID 31980032)
- Socs1 (suppressor of cytokine signaling 1): review (PMID 31980032)

Cell type: T cell, Embryo
Cell Ontology: CL:0000084
Papers: scMAGeCK links genotypes with multiple phenotypes in single-cell CRISPR screens. Genome biology 2020 (PMID 31980032) | High-throughput RNA sequencing of paraformaldehyde-fixed single cell. Nature communications 2021 (PMID 34561439)
